Compounds and their targets, Probes & Drugs
Organism: Homo sapiens

WAY-274501: RAB9A (biochemical pActivity 5.45); NPC1 (biochemical pActivity 5.65)
WAY-382151: RAB9A (biochemical pActivity 5.45); NPC1 (biochemical pActivity 6.2)
PD229314: RAB9A (biochemical pActivity 5.5)
WAY-646351: RAB9A (biochemical pActivity 5.5); ALDH1A1 (biochemical pActivity 4.55)
WAY-625138: RAB9A (biochemical pActivity 5.5); ALDH1A1 (biochemical pActivity 4.6); RORC (biochemical pActivity 4.8)
PD227699: RAB9A (biochemical pActivity 5.5); FBA (biochemical pActivity 6.29); NPC1 (biochemical pActivity 5.45)
PD229468: RAB9A (biochemical pActivity 5.5); MAPT (biochemical pActivity 4.7)
WAY-641687: RAB9A (biochemical pActivity 5.5); NPC1 (biochemical pActivity 5.5); SMN1 (biochemical pActivity 4.9)
PD226637: RAB9A (biochemical pActivity 5.5); NPC1 (biochemical pActivity 5.55)
PD182257: RAB9A (biochemical pActivity 5.5); NPC1 (biochemical pActivity 5.65); AMPC (biochemical pActivity 5.9)
PD227231: RAB9A (biochemical pActivity 5.5); SMN1 (biochemical pActivity 4.55); ALDH1A1 (biochemical pActivity 4.55)
ML077 Analog: RAB9A (biochemical pActivity 5.5); SMN1 (biochemical pActivity 4.7); RORC (biochemical pActivity 5.55)
PD229047: RAB9A (biochemical pActivity 5.5); SMN1 (biochemical pActivity 7.1)
WAY-359885: RAB9A (biochemical pActivity 5.5); USP2 (biochemical pActivity 4.55); FTL (biochemical pActivity 4.9)
WAY-313141: RAB9A (biochemical pActivity 5.55)
PD230353: RAB9A (biochemical pActivity 5.55)
WAY-352159: RAB9A (biochemical pActivity 5.55); AMPC (biochemical pActivity 6.2); NPC1 (biochemical pActivity 5.25)
PD228054: RAB9A (biochemical pActivity 5.55); NPC1 (biochemical pActivity 5.4); PKM (biochemical pActivity 4.65)
WAY-320625: RAB9A (biochemical pActivity 5.55); NPC1 (biochemical pActivity 5.45)
PD231660: RAB9A (biochemical pActivity 5.55); NPC1 (biochemical pActivity 5.45)
WAY-299890: RAB9A (biochemical pActivity 5.55); NPC1 (biochemical pActivity 5.45); RORC (biochemical pActivity 4.95)
PD217004: RAB9A (biochemical pActivity 5.55); NPC1 (biochemical pActivity 5.45); SMN1 (biochemical pActivity 4.95)
PD228734: RAB9A (biochemical pActivity 5.55); RORC (biochemical pActivity 4.95)
PD166249: RAB9A (biochemical pActivity 5.55); RORC (biochemical pActivity 5.05); MAPT (biochemical pActivity 4.75)
PD226121: RAB9A (biochemical pActivity 5.55); RORC (biochemical pActivity 5.95); PKM (biochemical pActivity 5.45)
PD229028: RAB9A (biochemical pActivity 5.6); KMT2A (biochemical pActivity 5.4); MEN1 (biochemical pActivity 5.4)
WAY-628994: RAB9A (biochemical pActivity 5.6); NPC1 (biochemical pActivity 5.6); SMN1 (biochemical pActivity 4.45)
WAY-645966: RAB9A (biochemical pActivity 5.65); SMN1 (biochemical pActivity 4.95); NPC1 (biochemical pActivity 5.45)
PD231277: RAB9A (biochemical pActivity 5.65); SMN1 (biochemical pActivity 4.95); NPC1 (biochemical pActivity 5.6)
WAY-661823: RAB9A (biochemical pActivity 5.7)
PD184066: RAB9A (biochemical pActivity 5.7); NPC1 (biochemical pActivity 5.45); FAAH (cellular pActivity 6.54)
WAY-328127: RAB9A (biochemical pActivity 5.75); NPC1 (biochemical pActivity 6.0); TDP1 (biochemical pActivity 4.05)
WAY-277282: RAB9A (biochemical pActivity 5.8); AMPC (biochemical pActivity 5.25)
PD230281: RAB9A (biochemical pActivity 5.8); FFP (biochemical pActivity 4.7); NPC1 (biochemical pActivity 5.6)
WAY-313482: RAB9A (biochemical pActivity 5.8); KMT2A (biochemical pActivity 4.85)
PD226945: RAB9A (biochemical pActivity 5.8); NPC1 (biochemical pActivity 5.8); FFP (biochemical pActivity 4.3)
WAY-605632: RAB9A (biochemical pActivity 5.8); POLB (biochemical pActivity 4.75)
PD228364: RAB9A (biochemical pActivity 5.85); NPC1 (biochemical pActivity 5.45)
PD226304: RAB9A (biochemical pActivity 5.85); SMN1 (biochemical pActivity 4.75); FFP (biochemical pActivity 4.05)
WAY-603234: RAB9A (biochemical pActivity 5.9); MCL1 (biochemical pActivity 4.94); NPC1 (biochemical pActivity 5.85)
